# mitral valve development

Organism: Macaca mulatta
Source: Gene Ontology annotations
Aspect: biological process
Evidence codes: IEA electronic annotation

The progression of the mitral valve over time, from its formation to the mature structure.

Genes annotated directly (1):
- GJA5 (gap junction protein alpha 5): involved in, IEA

Further genes annotated to more specific terms (10):
ACVR1, ADAMTS19, BMPR1A, BMPR2, DCHS1, EFNA1, NOTCH1, SMAD6, SOX4, ZFPM1

Identifier: GO:0003174
Parent terms: is a atrioventricular valve development
Child terms with annotated genes: mitral valve morphogenesis (10)
